PSTPIP1
Homo sapiens, Harmonizome dataset Pathway Commons Protein-Protein Interactions

proline-serine-threonine phosphatase interacting protein 1. The protein encoded by this gene binds to the cytoplasmic tail of CD2, an effector of T cell activation and adhesion, negatively affecting CD2-triggered T cell activation. The encoded protein appears to be a scaffold protein and a regulator of the actin cytoskeleton. It has also been shown to bind ABL1, PTPN18, WAS, CD2AP, and PTPN12. Mutations in this gene are a cause of PAPA syndrome. [provided by RefSeq, Jul 2008] (NCBI Entrez Gene Database, 9051)

Link: http://www.ncbi.nlm.nih.gov/gene/9051
Set type: interacting protein
Association: protein-protein associations from low-throughput or high-throughput protein-protein interaction data
Measurement: association by data aggregation

Genes (55):
TAF1L, HSPA1B, DNM2, ASAP1, RPL31, WASF1, TUBB, MYH13, SHBG, RPL21, SCG5, DSP, RUVBL1, KIF14, MED28, MEFV, DDX21, PTPN18, BZW2, WASL, RPL35A, CARS1, RPL37A, FASLG, RPL36A,
PTPN12, KMT2B, RPL29, RPL28, RPL26, GNL3, KHDRBS1, RPL34, FDFT1, ANAPC2, RPL23A, PTPN1, RPL18A, MVP, CD2, AKAP9, ACTB, WIPF1, BZW1, RPL3, SUCO, CD2AP, ATIC, RPL32, WAS,
RPL35, UBE2W, ABL1, RPL36, WASF2
